Disease: familial adenomatous polyposis
Species: Caenorhabditis elegans
Database: Alliance of Genome Resources disease annotations
Description: An intestinal disease that is characterized by predisposition to colon cancer.
Identifier: DOID:0050424
Synonyms: adenomatous colonic polyposis; adenomatous intestinal polyposis; adenomatous polyposis coli; Adenomatous Polyposis Colus; Adenomatous Polyposis of the Colon; APC
Parent terms: is a autosomal genetic disease; is a Cronkhite-Canada syndrome; is a Adenomatous Polyps; is a Hereditary Neoplastic Syndromes; is a Colorectal Neoplasms
Child terms with annotated genes: familial adenomatous polyposis 1 (1); familial adenomatous polyposis 3 (1); hereditary desmoid disease (1); hereditary mixed polyposis syndrome (1)
Evidence codes: IEA electronic annotation

Associated genes (14):
- apr-1 (Adenomatous polyposis coli protein;Adenomatous polyposis coli protein-related protein 1): implicated via orthology, IEA based on Apc (Mmu), Apc (Rno)
- grd-1 (Ground-like domain-containing protein): marker via orthology, IEA based on IHH (Hsa)
- grd-11 (GRounDhog (hedgehog-like family)): marker via orthology, IEA based on IHH (Hsa)
- grd-2 (Ground-like domain-containing protein): marker via orthology, IEA based on IHH (Hsa)
- hog-1 (HintN domain-containing protein): marker via orthology, IEA based on IHH (Hsa)
- kin-19 (Casein kinase I isoform alpha): implicated via orthology, IEA based on HRR25 (Sce)
- kin-20 (Casein kinase I isoform delta): implicated via orthology, IEA based on HRR25 (Sce)
- plc-3 (1-phosphatidylinositol 4,5-bisphosphate phosphodiesterase gamma plc-3): marker via orthology, IEA based on PLCG1 (Hsa)
- plr-1 (putative E3 ubiquitin-protein ligase plr-1): implicated via orthology, IEA based on RNF43 (Hsa)
- qua-1 (Protein qua-1): marker via orthology, IEA based on IHH (Hsa)
- wrt-1 (Warthog protein 1 N-product): marker via orthology, IEA based on IHH (Hsa)
- wrt-4 (Warthog protein 4 N-product): marker via orthology, IEA based on IHH (Hsa)
- wrt-7 (Warthog protein 1): marker via orthology, IEA based on IHH (Hsa)
- wrt-8 (Warthog protein 8 N-product): marker via orthology, IEA based on IHH (Hsa)

Further genes annotated to more specific terms (2):
sma-6, nth-1
